Organism: Gallus gallus
Source: Gene Ontology annotations
Aspect: biological process
Evidence codes: IBA biological aspect of ancestor; IEA electronic annotation

Genes annotated directly (1):
- ASAP3 (ArfGAP with SH3 domain, ankyrin repeat and PH domain 3): involved in, IBA; IEA

Genes annotated directly: involved in, IEA (4):
RAC1, A0A8V1AFM6, FHOD1, CDC42

Further genes annotated to more specific terms (42):
- ABL1 (ABL proto-oncogene 1, non-receptor tyrosine kinase)
- APOA1 (apolipoprotein AI)
- ARHGAP28 (Rho GTPase activating protein 28)
- ARHGAP6 (Rho GTPase activating protein 6)
- ARHGEF10 (Rho guanine nucleotide exchange factor 10)
- ARHGEF10L (Rho guanine nucleotide exchange factor 10 like)
- ARHGEF18 (Rho guanine nucleotide exchange factor 18)
- BAG4 (BAG cochaperone 4)
- CARMIL1 (capping protein regulator and myosin 1 linker 1)
- CCDC88A (coiled-coil domain containing 88A)
- CGNL1 (cingulin like 1)
- DLC1 (DLC1 Rho GTPase activating protein)
- EPHA1 (EPH receptor A1)
- FERMT2 (fermitin family member 2)
- FHOD3 (formin homology 2 domain containing 3)
- GPR65 (G protein-coupled receptor 65)
- INPP5K (inositol polyphosphate-5-phosphatase K)
- ITGB1BP1 (integrin subunit beta 1 binding protein 1)
- LIMK1 (LIM domain kinase 1)
- MYOC (myocilin)
- NF2 (neurofibromin 2)
- NRP1 (neuropilin 1)
- PAK1 (p21 (RAC1) activated kinase 1)
- PAK2 (p21 (RAC1) activated kinase 2)
- PFN2 (profilin 2)
- PFN3 (profilin 3)
- PHLDB2 (pleckstrin homology like domain family B member 2)
- PIK3R1 (phosphoinositide-3-kinase regulatory subunit 1)
- PPM1E (protein phosphatase, Mg2+/Mn2+ dependent 1E)
- PPM1F (protein phosphatase, Mg2+/Mn2+ dependent 1F)
- RAPGEF3 (Rap guanine nucleotide exchange factor 3)
- RGCC (regulator of cell cycle)
- RHOC (ras homolog family member C)
- RHPN1 (rhophilin Rho GTPase binding protein 1)
- RHPN2 (rhophilin Rho GTPase binding protein 2)
- ROCK2 (Rho associated coiled-coil containing protein kinase 2)
- SERPINF2 (serpin family F member 2)
- SH3PXD2B (SH3 and PX domains 2B)
- TESK1 (testis associated actin remodelling kinase 1)
- TGFB3 (transforming growth factor beta 3)
- TGFBR2 (transforming growth factor beta receptor 2)
- WASF2 (WAS protein family member 2)

GO term: regulation of stress fiber assembly
Any process that modulates the frequency, rate or extent of the assembly of a stress fiber, a bundle of microfilaments and other proteins found in fibroblasts.
Identifier: GO:0051492
Synonyms: regulation of stress fibre formation
Parent terms: is a regulation of actin filament bundle assembly; is a regulation of actomyosin structure organization
Regulates: regulates stress fiber assembly
Child terms with annotated genes: positive regulation of stress fiber assembly (33); negative regulation of stress fiber assembly (13)
